Organism: Dictyostelium discoideum
Source: Gene Ontology annotations
Aspect: biological process
Evidence codes: IDA direct assay

Genes annotated directly (1):
- atg1 (ULK family protein kinase): involved in, IDA PMID:39056773

Further genes annotated to more specific terms (1):
- lyrm5 (hypothetical protein)

GO term: regulation of cellular respiration
Any process that modulates the frequency, rate or extent of cellular respiration, the enzymatic release of energy from organic compounds.
Identifier: GO:0043457
Parent terms: is a regulation of generation of precursor metabolites and energy
Regulates: regulates cellular respiration
Child terms with annotated genes: negative regulation of cellular respiration (1); regulation of aerobic respiration (1)
